# PMC7966680-mmc2.xlsx-T09 Markers - All T Cells-Down

Organism: Homo sapiens
Source: Enrichr library Rummagene signatures
Set type: gene sets mined from supplementary tables of open-access papers
Resource: https://rummagene.com/

Labelled down (1886):
AACS, AAK1, AASDH, ABCD4, ABHD14A, ABHD15, ABHD17A, ABHD18, ABHD5, ABI2, ABI3, ABRAXAS1, ACACB, ACAD11, ACADSB, ACAT1, ACBD4, ACO1, ACOT7, ACSF3, ACTB, ACTN1, ACVR2A, ADAM10, ADAM17,
ADAM28, ADAMTS10, ADARB1, ADAT2, ADCY9, ADGRE2, ADGRE5, ADGRG1, ADGRL1, ADHFE1, ADPRM, ADRB2, ADTRP, AEBP2, AFF3, AGAP2, AGBL5, AGFG2, AGK, AGL, AGO2, AGPAT4, AGTRAP, AHI1, AIF1,
AIG1, AK1, AK3, AK5, AK9, AKAP1, AKAP7, AKAP9, AKNA, AKR1C1, AKR1C2, AKR1C3, AKR1C4, AKTIP, ALDH1A1, ALG10, ALG10B, ALG14, ALG9, ALMS1, ALYREF, ANAPC1, ANKAR, ANKRA2, ANKRD12,
ANKRD23, ANKRD26, ANKRD37, ANKRD44, ANKRD46, ANKRD52, ANKRD54, ANKS3, ANP32E, ANPEP, ANXA6, AOAH, AP3M2, AP4B1, AP4S1, APBA2, APBB1, APC, APLP2, APMAP, APOBEC3B, APOBEC3D, APOBEC3F, APOBEC3G, APOBEC3H,
APOL1, APOL2, APOOL, APP, AQR, AREG, ARGLU1, ARHGAP10, ARHGAP12, ARHGAP18, ARHGAP25, ARHGAP9, ARHGEF9, ARID1B, ARID2, ARID3A, ARID4A, ARID4B, ARID5B, ARL13B, ARL14EP, ARMC5, ARMH1, ARPC5L, ARRDC3,
ARRDC5, ASB1, ASB7, ASCC1, ASF1A, ASTE1, ASXL1, ATAD5, ATAT1, ATF5, ATF7IP, ATG12, ATG2A, ATG2B, ATG9B, ATM, ATN1, ATOSA, ATP13A3, ATP1B3, ATP2B4, ATP6V1E2, ATP7A, ATP8A1, ATP8B2,
ATRX, ATXN7, ATXN7L1, ATXN7L3B, AUH, AVL9, AXIN1, AXIN2, B3GALNT2, B4GALT1, B4GALT4, BACH1, BACH2, BAG2, BAG4, BAHD1, BASP1, BATF, BBC3, BBS2, BCDIN3D, BCKDHB, BCL11A, BCL11B, BCL2A1,
BCL6, BCL7A, BCL9L, BCLAF3, BCR, BDH1, BDP1, BEX1, BEX2, BEX3, BICD1, BICDL1, BIN2, BLOC1S4, BLVRB, BNIP3, BOLA1, BOLA3, BPGM, BRAF, BRCA1, BRCA2, BRD7, BRF1, BRMS1L,
BROX, BRWD1, BSDC1, BST1, BTBD19, BTBD9, BTD, BTG2, BTRC, BUB3, C2CD3, C9, CACNA1A, CACNB2, CACUL1, CAD, CALCOCO1, CAMK2D, CAMKMT, CAND1, CAPRIN2, CARD11, CARF, CARMIL1, CASD1,
CASP8, CASTOR1, CBFA2T2, CBR4, CBX4, CBX5, CBX6, CBX7, CC2D1B, CCDC127, CCDC137, CCDC138, CCDC14, CCDC146, CCDC152, CCDC174, CCDC200, CCDC25, CCDC28B, CCDC34, CCDC50, CCDC66, CCDC7, CCDC77, CCDC82,
CCDC85C, CCDC88A, CCDC91, CCDC92, CCHCR1, CCL18, CCL3, CCL3L1, CCL3L3, CCL4, CCL4L1, CCL4L2, CCL5, CCND3, CCNDBP1, CCNH, CCNT1, CCP110, CCR7, CCSER2, CD160, CD226, CD244, CD247, CD27,
CD2AP, CD300A, CD300E, CD302, CD320, CD3D, CD3E, CD3G, CD40, CD46, CD55, CD63, CD7, CD74, CD79A, CD81, CD8A, CD8B, CD8B2, CD9, CD99, CDAN1, CDC23, CDC25B, CDC37,
CDC37L1, CDC42EP3, CDIN1, CDK17, CDK2AP2, CDK5RAP2, CDK6, CDKAL1, CDKN1B, CDKN1C, CDKN2AIP, CDKN2D, CEBPB, CEBPD, CEBPZ, CEBPZOS, CEMIP2, CENATAC, CENPC, CENPK, CENPL, CENPT, CEP120, CEP135, CEP152,
CEP162, CEP250, CEP290, CEP295, CEP41, CEP57L1, CEP68, CEP78, CEP85L, CEP89, CEP95, CEPT1, CERS4, CERS5, CFAP20, CFAP97, CFDP1, CFL2, CGRRF1, CHCHD6, CHD3, CHD7, CHMP7, CHORDC1, CHST2,
CIITA, CITED2, CLDN15, CLEC2D, CLIC3, CLK1, CLK4, CLOCK, CLSTN3, CMC1, CMSS1, CMTR2, CNOT3, CNOT6L, CNOT7, CNOT9, CNPY4, CNTRL, COG6, COIL, COQ6, COQ7, COX11, CPAP, CPLANE1,
CPNE2, CRACR2A, CRAMP1, CREBZF, CRELD1, CRIM1, CROCC, CRTAM, CRTC3, CRY1, CRYBG1, CRYGS, CSAD, CSGALNACT1, CSNK2A2, CSNK2B, CST3, CST7, CSTF1, CSTPP1, CTC1, CTCF, CTNNB1, CTPS1, CTSC,
CTSL, CTSV, CTSW, CTU2, CWC22, CWF19L2, CX3CR1, CXCR4, CXXC5, CYB561D1, CYB5D1, CYFIP2, CYLD, CYP20A1, CYP2R1, CYP4V2, CYP51A1, CYSLTR1, DBF4, DCAF17, DCAF4, DCAF4L1, DCAF4L2, DCAKD, DCUN1D4,
DCXR, DDHD1, DDHD2, DDIT3, DDX18, DDX24, DDX6, DDX60, DENND4C, DFFA, DFFB, DGCR8, DGKA, DGKD, DGKE, DGKH, DGKQ, DHRS3, DHX36, DIP2A, DIS3, DLG1, DMAC2L, DMTF1, DMXL2,
DNAJA3, DNAJB1, DNAJC11, DNAJC27, DNAL1, DNASE1, DOCK10, DOCK5, DOCK9, DPH5, DPY19L4, DSN1, DSTYK, DTHD1, DTNB, DTWD2, DUSP14, DUSP2, DYNC2I1, DYNLT2, DYRK1A, DYRK2, EBP, ECHDC2, EDC3,
EDEM1, EDRF1, EED, EEF1AKMT1, EEF2K, EEIG1, EFCAB7, EFHD2, EGR1, EHD1, EID2B, EIF1AD, EIF2AK2, EIF3E, EIF4E, EIF5A2, ELK4, ELP2, EME2, ENG, ENTREP2, EPB41, EPG5, EPHB6, EPHX2,
EPM2A, EPN2, EPOR, ERCC6, ERCC6L2, ERO1B, ERP27, ESCO1, ESR2, ETAA1, ETS1, EVL, EXOC8, EXOG, EXOSC8, EYA3, EZH2, F11R, F2R, FAIM, FAM110A, FAM117A, FAM117B, FAM120C, FAM149B1,
FAM169A, FAM177A1, FAM217B, FAM222B, FAM227B, FAM76A, FAM8A1, FAN1, FANCF, FANCI, FANCM, FBF1, FBLN5, FBXL20, FBXO21, FBXO22, FBXO3, FBXO32, FBXO33, FBXO44, FBXO46, FBXO5, FBXW4, FBXW7, FBXW8,
FCGR3A, FCGR3B, FCGRT, FCHSD1, FCRL3, FCRL5, FCRL6, FCSK, FEN1, FGR, FHIP2A, FHIT, FICD, FKBP5, FKRP, FLNA, FLNB, FLYWCH1, FMNL3, FOCAD, FOXO1, FOXP1, FOXRED1, FRA10AC1, FRYL,
FUT8, FXN, FXYD7, FZD3, G2E3, G3BP1, GAB3, GABARAPL1, GABARAPL3, GABPB2, GADD45B, GALK2, GALNT11, GALNT3, GAMT, GAN, GARRE1, GATAD2A, GATAD2B, GBP1, GBP2, GBP3, GCA, GCC2, GCNT4,
GDAP1, GDPGP1, GEMIN5, GFOD1, GIGYF1, GIMAP1, GIMAP7, GIPC1, GK5, GKAP1, GLMN, GLUL, GMCL1, GMCL2, GMNN, GNB1L, GNG2, GNG7, GNL1, GNPDA2, GNPTAB, GOLGA1, GOLGA3, GOLIM4, GPATCH2L,
GPATCH4, GPATCH8, GPHRA, GPHRB, GPM6B, GPR155, GPR174, GPR18, GPR180, GPX7, GRAMD1A, GSN, GSPT2, GTF3C1, GTPBP10, GTPBP3, GUCD1, GYPC, GZMA, GZMB, GZMH, GZMM, H2AC4, H2AC8, H2AX,
H4C1, H4C11, H4C12, H4C13, H4C14, H4C15, H4C16, H4C2, H4C3, H4C4, H4C5, H4C6, H4C8, H4C9, HAGHL, HARBI1, HARS2, HAUS6, HAUS8, HBS1L, HCST, HDDC2, HDDC3, HDGFL3, HDHD3,
HEATR6, HELB, HELQ, HENMT1, HERC4, HERC6, HERPUD1, HERPUD2, HEXD, HEXIM1, HIF1A, HINFP, HIP1R, HIPK2, HIRIP3, HIVEP3, HLA-DQA1, HLA-DQA2, HLA-DRB1, HLA-DRB3, HLA-DRB4, HLA-DRB5, HLCS, HMCES, HMG20A,
HMGB2, HMGN5, HNRNPH1, HOMER1, HOOK1, HOPX, HOXB3, HPS4, HSBP1L1, HSD17B7, HSF2, HSH2D, HSPH1, HYCC2, HYLS1, IBA57, ICA1L, ICE2, IDNK, IER2, IFI27, IFI27L1, IFI27L2, IFIT2, IFIT3,
IFITM2, IFITM3, IFNG, IFNGR1, IFT122, IFT38, IFT74, IFT88, IGF1R, IGFBP7, IGLL1, IGLL5, IGSF6, IGSF8, IL12RB1, IL13RA1, IL17RA, IL18RAP, IL24, IL2RB, IL3RA, IL4R, IL6ST, IMMP1L, ING2,
ING5, INSR, INTS2, INVS, IPCEF1, IPO9, IQGAP2, IRF7, IRF8, IRS2, ISYNA1, ITCH, ITFG2, ITGA6, ITGAE, ITGAL, ITGAM, ITGAV, ITGAX, ITGB2, ITGB3BP, ITK, JADE2, JAKMIP1, JAKMIP2,
JHY, JMJD7-PLA2G4B, JMY, JRK, KANSL2, KANTR, KAT7, KBTBD3, KCNA3, KCNMB3, KCTD10, KCTD7, KDM3A, KHDC4, KIAA0586, KIF20B, KIF21A, KIF21B, KIF2A, KIFAP3, KIFBP, KIZ, KLF10, KLF12, KLHDC2,
KLHDC4, KLHDC7B, KLHL27, KLHL28, KLHL3, KLHL36, KLHL9, KLRC1, KLRC4, KLRC4-KLRK1, KLRD1, KLRG1, KLRK1, KMT5C, KNOP1, KNTC1, KRABD5, KRI1, KRIT1, KRR1, L3MBTL3, LAIR1, LAIR2, LAMP1, LAMP2,
LANCL1, LAP3, LAX1, LBH, LCLAT1, LCOR, LCORL, LDAH, LDLRAP1, LEAP2, LEF1, LENG1, LEO1, LETM1, LGALS1, LGALS3BP, LIAS, LIG1, LILRA1, LILRA2, LILRA3, LILRA4, LILRA6, LILRB1, LILRB2,
LILRB5, LIMA1, LIN54, LIN7B, LINS1, LITAF, LIX1L, LLGL2, LMAN1, LMBR1L, LMBRD2, LMF1, LMNA, LMTK2, LNPK, LONP2, LPAR6, LPCAT1, LPIN1, LPP, LRATD2, LRBA, LRCH3, LRIF1, LRIG2,
LRRC23, LRRC7, LRRC8A, LRRN3, LTBP4, LUC7L3, LY6G5C, LY86, LY9, LYAR, LYRM7, LYST, MAD2L1, MAFF, MAGED1, MAGED2, MAGEH1, MAK16, MAML2, MAN1C1, MANF, MAP3K7CL, MAP3K8, MAP4K1, MAP4K2,
MAPDA, MAPK13, MAPKAPK5, MARCHF1, MARCHF9, MARK4, MATK, MBD5, MBP, MBTD1, MBTPS2, MCEMP1, MCM3, MCM3AP, MCM4, MCM6, MCM7, MCPH1, MCTP2, MDC1, MDFIC, MDM2, MDM4, MDN1, MECP2,
MED19, MED23, METAP1D, METRNL, METTL14, METTL16, METTL17, METTL2A, METTL2B, METTL3, MEX3C, MFAP1, MFGE8, MFSD8, MGA, MGAT4A, MIB2, MID1IP1, MIDEAS, MIDN, MIEN1, MIGA1, MIGA2, MINDY2, MIS12,
MIS18A, MLH3, MLLT3, MMAA, MMAB, MMD, MNAT1, MNDA, MOAP1, MORC2, MOSMO, MOSPD1, MPHOSPH10, MPHOSPH9, MPI, MPP1, MPPE1, MRE11, MRFAP1, MRFAP1L1, MRTFB, MSANTD3, MSH2, MSI2, MSL2,
MSMO1, MSRB2, MT1X, MT2A, MTA3, MTERF1, MTERF4, MTHFS, MTMR9, MTPAP, MTR, MTRF1, MTRFR, MTSS1, MTX3, MUTYH, MVK, MX1, MX2, MXI1, MYLIP, MYO19, MYO1F, MYO9A, N4BP2,
N4BP2L2, NAA15, NAA16, NAALADL1, NADK2, NAE1, NAF1, NAMPT, NAP1L4, NAP1L5, NAPB, NARS2, NAT10, NCAM1, NCAPD3, NCBP1, NCF1, NCF1B, NCF1C, NCK2, NCOA3, NCOA4, NCR3, NDUFAF4, NDUFB10,
NEDD1, NEIL1, NEK1, NELL2, NEMP2, NEU1, NEXN, NF1, NF2, NFATC2, NFATC3, NFE2, NFIA, NFX1, NHERF1, NIFK, NIPAL3, NKAP, NKAPD1, NKG7, NKIRAS1, NKRF, NKTR, NLRC5, NME1,
NMT2, NOC3L, NOG, NOL11, NOL4L, NOL8, NOP58, NOPCHAP1, NPAT, NPC1, NPRL2, NPRL3, NR2C1, NR2C2AP, NR3C2, NR4A2, NRGN, NRIP2, NSD1, NSD2, NSRP1, NT5DC3, NTMT1, NUBPL, NUCB2,
NUCLEOLIN, NUDCD3, NUDT19, NUFIP1, NUP155, NUP160, NUP214, NUP35, NUP43, NUP50, NUP88, NVL, OASL, OBI1, OCIAD2, ODC1, OFD1, OGA, OGFOD1, OGFRL1, OGT, ORC2, ORC5, ORMDL3, OSBPL10,
OSBPL3, OSBPL5, OTUD3, OTUD7B, OTULIN, OXCT1, OXNAD1, P2RY10, PACS1, PADI4, PAFAH2, PAICS, PALLD, PALM2AKAP2, PAM, PAN3, PARD6B, PARP14, PARP16, PATJ, PATL2, PBDC1, PCBP4, PCED1B, PCGF6,
PCMTD2, PCNA, PCNT, PCNX1, PCSK5, PCSK7, PCYOX1, PCYT2, PDCD11, PDCD7, PDCL, PDE3B, PDE5A, PDE6B, PDE7A, PDK1, PDLIM1, PDS5B, PDZD8, PEAK1, PECR, PER2, PEX1, PEX14, PEX26,
PFKP, PGAM5, PGGT1B, PGRMC2, PHACTR4, PHF1, PHF7, PHIP, PIAS2, PIGL, PIGN, PIGU, PIK3IP1, PIM1, PIP4K2C, PITPNC1, PITPNM2, PJA1, PKIG, PKNOX1, PLA2G4B, PLAAT3, PLAC8, PLCE1, PLCG1,
PLCL1, PLEK, PLEKHA1, PLEKHA2, PLEKHA3, PLEKHB1, PLEKHM3, PLGRKT, PLIN5, PLSCR1, PLXDC2, PLXNC1, PM20D2, PMAIP1, PMS1, PMS2, PNN, PNPT1, POC5, POFUT4, POGLUT1, POGLUT3, POGZ, POLE, POLG2,
POLR1A, POLR2D, POLR3D, POLR3E, POMC, POMGNT1, POMT1, POU2F1, POU2F2, PPARD, PPIE, PPM1K, PPM1N, PPME1, PPOX, PPP1R16B, PPP1R2, PPP1R2B, PPP1R2P1, PPP1R3E, PPP1R3F, PPP2R5C, PPP2R5E, PPP3CA, PPP3CC,
PRAF2, PRC1, PRDM15, PRDM2, PREPL, PRF1, PRIM1, PRKACB, PRKCA, PRKCH, PRKD2, PRMT2, PRMT7, PROSER3, PRPF39, PRPS2, PRR5, PRR5L, PRR7, PRSS23, PRXL2A, PRXL2C, PSD4, PSMA1, PSME4,
PSTK, PTAFR, PTBP2, PTCD2, PTCD3, PTCH1, PTGDR, PTGDS, PTGR2, PTMS, PTPN12, PTPN22, PTPN7, PTPRA, PTPRJ, PTPRN2, PTTG1, PTTG2, PTTG3P, PUM3, PURA, PUS10, PUS3, PUS7L, PWP2,
PYHIN1, PYROXD2, QTMAN, RAB11FIP1, RAB22A, RAB27B, RAB2B, RAB33B, RAB37, RAB39B, RAB3IP, RABEPK, RABL2A, RABL2B, RAC1, RAD1, RAD52, RAD54L2, RAD9A, RADX, RALGAPA1, RALGDS, RALGPS2, RANBP2, RAP1B,
RAP1BL, RAP1GAP2, RAP2C, RASA2, RASA3, RASAL2, RASAL3, RASGEF1B, RASGRP1, RBBP5, RBKS, RBL1, RBL2, RBM12B, RBM19, RBM26, RBM34, RBM38, RBM4, RBM43, RBM48, RBM6, RBSN, RCAN3, RCC1,
RCL1, RCN2, RDH14, RECK, RESF1, REST, RETREG3, REV1, REV3L, RFC5, RFLNB, RFTN1, RFX3, RFXAP, RGS10, RGS18, RGS2, RGS3, RGS9, RHOB, RHOBTB3, RHOC, RHOF, RHOH, RIC3,
RICTOR, RIGI, RIMKLB, RINL, RIPOR2, RMND1, RNASEH2B, RNF113A, RNF115, RNF144B, RNF168, RNF170, RNF19A, RNF43, RNPC3, RP9, RPAP1, RPGR, RPRD2, RPTOR, RPUSD2, RRBP1, RRM1, RRP15, RRP1B,
RRP8, RSRP1, RTTN, RUBCN, RUFY1, RUFY2, RUNX3, RUVBL1, RWDD1, RXRA, S100A8, S100PBP, S1PR1, S1PR5, SACM1L, SACS, SAMD3, SAMD9L, SAMHD1, SAR1A, SARAF, SASS6, SAT2, SAV1, SBK1,
SBNO1, SCAI, SCML4, SDF2L1, SEC22A, SEC22B, SEC22C, SEC24C, SECISBP2, SELENOI, SELL, SEMA4C, SEMA4D, SENP2, SENP3, SENP5, SEPTIN11, SEPTIN6, SERAC1, SERF1A, SERF1B, SERINC5, SERPINB9, SERPINI1, SERTAD1,
SESN2, SESN3, SETD1B, SETD4, SETMAR, SF3B3, SFI1, SFMBT1, SFXN1, SGK1, SGTB, SH3YL1, SHFL, SHPRH, SIDT1, SINHCAF, SIRAL2, SIRPA, SKA2, SLA, SLA2, SLAMF6, SLAMF7, SLC11A1, SLC12A2,
SLC15A4, SLC16A10, SLC16A4, SLC16A7, SLC20A1, SLC20A2, SLC24A1, SLC25A30, SLC25A32, SLC25A4, SLC25A42, SLC25A53, SLC26A11, SLC27A5, SLC2A1, SLC30A6, SLC30A7, SLC35D1, SLC35E3, SLC37A3, SLC38A1, SLC38A2, SLC39A10, SLC40A1, SLC41A1,
SLC51A, SLC9B2, SLCO3A1, SLF1, SLFN12, SLFN12L, SLFN5, SLX4IP, SMARCA2, SMC2, SMC4, SMC6, SMCHD1, SMPD1, SMURF2, SMYD4, SNRPN, SNTB2, SNURF, SOD1, SORL1, SOX4, SPAG1, SPAG16, SPATA33,
SPATS2, SPEF2, SPG7, SPHK2, SPICE1, SPN, SPNS3, SPON2, SPRING1, SPRTN, SPRYD7, SPSB2, SPTBN1, SQLE, SQSTM1, SREK1IP1, SRFBP1, SRGAP1, SRPRB, SRRT, SRSF1, SRSF6, SRSF7, SSBP2, SSBP3,
SSX2IP, ST3GAL2, ST6GAL1, STAMBPL1, STARD4, STAT2, STAT4, STAT5A, STIM2, STK17B, STK26, STK39, STK4, STMN1, STRBP, STRIP1, STRN3, STX17, STX2, STX7, SULT1A1, SULT1A2, SULT1A3, SULT1A4, SULT1B1,
SUMF2, SUPT3H, SUPV3L1, SUSD3, SVIP, SWI5, SYAP1, SYNGAP1, SYNGR1, SYNJ2, SYT11, SYT5, SYTL3, SZT2, TAF1D, TAF3, TAF7, TAF8, TANGO6, TARBP1, TARS3, TASP1, TBC1D10C, TBC1D19, TBC1D24,
TBC1D31, TBCB, TBL1XR1, TBX21, TC2N, TCAF1, TCAF2, TCAF2C, TCEA3, TCEAL3, TCEAL5, TCF4, TCF7L2, TCOF1, TCTN3, TDRD3, TECPR1, TECPR2, TEFM, TENT4B, TENT5A, TERF1, TEX10, TFAP4, TFDP2,
TFPT, TGFBR1, TGFBR2, TGFBR3, TGS1, THAP7, THEM4, THEMIS, THOC3, THRA, THUMPD1, TIGIT, TIMM21, TIMM44, TLE3, TLK1, TLN1, TLR1, TLR2, TM7SF2, TMC6, TMC8, TMCO6, TMEM106B, TMEM106C,
TMEM107, TMEM120B, TMEM140, TMEM14A, TMEM161B, TMEM168, TMEM204, TMEM209, TMEM220, TMEM245, TMEM33, TMEM41A, TMEM63A, TMEM67, TMEM68, TMSB10, TMTC3, TMTC4, TNFRSF14, TNFRSF1A, TNFSF10, TNRC6A, TNRC6B, TNRC6C, TOPORS,
TP53BP1, TPM4, TPST2, TRAF2, TRAF3IP2, TRAF3IP3, TRAF5, TRAK2, TRANK1, TRAPPC6B, TRAT1, TRDMT1, TRIM23, TRIM35, TRIM39, TRIM50, TRIM52, TRIM56, TRIM66, TRIP11, TRMT10B, TRMT10C, TRMT11, TRMT13, TRMT2B,
TRMT44, TRMU, TRPM7, TRPS1, TRUB1, TSC1, TSC22D1, TSEN2, TSEN54, TSGA10, TSHZ1, TSLIG3A, TSPAN14, TSPAN3, TSPAN32, TSPYL1, TSPYL2, TSPYL6, TTC12, TTC14, TTC16, TTC19, TTC3, TTC38, TTC39B,
TTF1, TTLL5, TTN, TTPAL, TUBA1A, TUBA4A, TUBD1, TUBGCP4, TUBGCP5, TUBGCP6, TULP4, TUT4, TXLNG, TXNDC5, TXNIP, TXNL4B, TYROBP, TYSND1, TYW3, TYW5, UAP1, UBA6, UBE2J1, UBE2O, UBE3D,
UBFD1, UBR1, UBTF, UCP2, UGCG, UHRF1, ULK3, UMPS, UNK, UNKL, UPF3A, UQCC6, USE1, USF3, USP11, USP20, USP24, USP42, USP47, USP53, USP8, UTP15, UTP25, UVSSA, UXS1,
VAMP1, VASP, VAV3, VGLL4, VPS37B, VRK1, VRK3, WARS1, WBP4, WDR27, WDR3, WDR54, WDR55, WDR74, WDR76, WHAMM, WRN, WWP1, XBP1, XCL1, XCL2, XPA, XRRA1, XYLT2, YBX3,
YES1, YIPF4, YJU2B, YPEL1, YPEL5, ZAP70, ZBP1, ZBTB1, ZBTB10, ZBTB20, ZBTB35, ZBTB37, ZBTB40, ZBTB44, ZBTB46, ZBTB49, ZC3H10, ZC3H12A, ZC3H14, ZC3H8, ZCCHC14, ZCCHC2, ZCCHC4, ZCCHC7, ZCRB1,
ZDHHC13, ZDHHC2, ZEB2, ZFAND4, ZFAND5, ZFP14, ZFP62, ZFP90, ZFPL1, ZKSCAN8, ZMAT1, ZMYM1, ZMYND11, ZMYND8, ZNF107, ZNF117, ZNF12, ZNF180, ZNF208, ZNF235, ZNF248, ZNF250, ZNF260, ZNF266, ZNF267,
ZNF274, ZNF276, ZNF286A, ZNF286B, ZNF292, ZNF335, ZNF354B, ZNF383, ZNF397, ZNF407, ZNF420, ZNF426, ZNF429, ZNF444, ZNF451, ZNF473, ZNF483, ZNF490, ZNF493, ZNF518B, ZNF557, ZNF558, ZNF561, ZNF562, ZNF569,
ZNF583, ZNF595, ZNF600, ZNF606, ZNF652, ZNF692, ZNF7, ZNF707, ZNF708, ZNF716, ZNF718, ZNF726, ZNF728, ZNF729, ZNF732, ZNF740, ZNF780A, ZNF780B, ZNF790, ZNF821, ZNF827, ZNF830, ZNF836, ZNF841, ZNF880,
ZNF90, ZNF91, ZNF99, ZNHIT2, ZNHIT6, ZRANB2, ZRANB3, ZSCAN18, ZSCAN25, ZSCAN26, ZSWIM9

Study: PMC7966680
